# mmu-miR-16-5p (part 1 of 2)

Organism: Mus musculus
Source: DIANA-TarBase v9

Targets supported by HITS-CLIP (4975):
Ddc, Eny2, Pigq, Minpp1, Arhgap19, Ifrd2, Lrrk2, Cdk1, Map3k12, Gm2663, Rgn, Zc3hav1l, Slc39a11, Mfsd6, Dpep2, Ahcyl2, Gprin3, Gsr, Alg9, Scp2, Sugct, Snd1, Cmpk1, Ptpn3, Igfbp1,
Ap4b1, Ung, Rab29, Scarb1, Stc2, Ptpn5, Asah2, Peak1, Mzt1, Rad51b, Zfyve27, Ciao1, Taf8, Xdh, Atl3, Tmem63b, Nup88, Cdc37, Sigirr, Vnn3, Eif5a, Bkgd, Zfp704, Rc3h1, Ctla4,
Spg11, Kalrn, Cox10, Abcg1, Ptprz1, Vps26a, Pogz, D8Ertd738e, Slc12a2, Irf6, Ramp3, Gpt, Pop1, Cwc22, Gmpr2, Kpnb1, Mup11, Fmnl3, B3gnt3, Gsk3b, Pdss2, Serpinf1, Ski, Ccdc47, Socs6,
Adgrg1, Sema4b, Efl1, Dhrs4, Arhgap4, Crnkl1, Kbtbd11, Aplf, Tnfsf8, Slc41a1, Col17a1, Zbtb38, Vti1b, Selp, Exd2, Cops5, Miga2, Kidins220, Gabpb1, Ly6e, Tcaim, Scn3b, Rptor, Ppp5c, Smarcd1,
Zfp874a, Tmem185a, Emsy, Incenp, Cep55, Zfyve16, M6pr, Brat1, Triap1, Xpr1, Zcchc4, Dock7, Elmod1, Tgfbrap1, Slc25a1, Ugt2b1, Gbp7, Arfgap2, Rpl3l, Rtn4ip1, Get3, Stam, H4c11, Eml2, Kdm4b,
Ccdc18, Rgs10, Cd55, Nbr1, Ckb, Upp2, Mcm3, Nrxn1, Fkbp4, Gclm, Fryl, Calm2, S100pbp, Gtf2h3, Fxyd6, Mgmt, Scoc, Septin4, Tex264, Zfp275, Dtx3, Dok4, Inhba, Trmu, Psat1,
Thy1, Npepps, Dnajc25, Xrn2, Gpr174, Stab1, Cyp3a25, Nfs1, Cpne1, Plk4, Zfp207, Rabgap1l, Hadh, Akap7, Crybg3, Sbno1, Ptbp3, Tmem87a, Baat, Fsd1, Samhd1, Umps, Swt1, Septin8, Sra1,
Tbcb, Nrep, Rtca, Zap70, Ces3a, Ufm1, Eeig1, Colec10, Hemk1, Trpc4ap, Stard3nl, Aplp2, Zfp646, Trim26, Nrros, Mcm4, Smchd1, Alg12, Etfrf1, Knl1, Yif1a, Mios, Lrrk1, Pik3c2a, Itih3,
Acp5, Ank3, Sphk2, Ell2, Maf, Pla2g7, Capn2, Gigyf2, Sla, Pggt1b, Pus3, Arhgef1, Crkl, Fmr1, Gli2, Pkn3, Soat1, Dmd, Atp13a3, Als2cl, Spen, Bahd1, Ncbp3, Ttc14, Pde5a,
Kcnj10, Mgat4b, Nxt1, Chrm4, Abca6, Kdr, Ssr2, Fxr1, Ccl7, Crlf2, Iars1, Pou2f2, Paip2b, Rasgef1a, Dlg3, Herpud2, 0610030E20Rik, Hexim1, Ttc39c, Tert, Klc2, Tbpl1, Cd59a, Rffl, Mfn2,
Ppp6r3, Gm45062, Cldn12, Aamp, Fcgr2b, Mrpl19, Tbrg1, Pdzd11, Cfl2, Adcy7, Kansl1l, Ubash3b, Trio, Abhd13, Bicc1, Gdi1, Ap3b1, Gpr171, Foxj3, Npr1, Agmat, Hk1, Mims1, Herc2, Micu1,
Serinc1, Lmbrd2, Trim2, Cped1, Zdhhc6, Tardbp, Cbr4, Ebna1bp2, Alkbh3, Ybx3, Tbl1x, Tmem198b, Gm49027, Anxa1, Slco3a1, Rufy2, Timm22, Larp7, Gm38431, Cnot1, Plxna1, Fbxw5, Usp33, Cd200, Smc6,
Arfgef1, P2rx7, Atp6v1e1, Xiap, Ralgapa2, Abr, Man2c1, Sbk1, Blk, Ints1, Lsr, Arap1, Tiparp, Ralbp1, Lyst, Lta, Map4k4, Vopp1, Cplane1, Msn, Stoml1, Polr3b, Phyhd1, Sfpq, Rnf41,
Bfar, Zc3h12d, Cdc14a, Kyat3, Sdcbp, Smcr8, Larp1, Jmy, Nr2c1, Qser1, Gpat4, Arhgap10, Tent4a, C8a, Smc5, Pigs, Fam174c, Pcyt1a, Cd33, Tnfsf10, Sypl1, Noct, Cxadr, Luzp1, Ptk2b,
Mertk, Ccdc59, Dctpp1, Tpx2, Traf1, Gpr137b, Ube2q2, Pcmt1, Parp1, Fancb, Cd81, Hnrnpll, Rpn2, Ivns1abp, Ark2n, Tm2d1, Tmem86a, Ahdc1, Epha2, Lamtor1, Gm21969, Raver1, Vta1, Rraga, Poglut1,
Syne2, Atp5mj, Ergic1, Cdc40, Zranb1, Chsy1, Pdia5, Slc6a13, Baz1b, Klf3, Zfp652, Foxp4, Notch3, Strap, Mier3, Dcaf1, Tbc1d5, Stx17, Hivep2, Trabd, Coq4, Mrps33, Rpl6, Fbrsl1, Mpi,
Mettl21a, Gng2, Pip5k1c, Angel1, Zkscan1, Utp25, Clec2g, Smg9, Slc35a4, Tmem183a, Uvssa, H3c6, Tmem131, Ptpn1, Myo18a, Cyld, Tcf7l2, Ces2a, Nfe2l2, Pxylp1, C4bp, Alyref2, Rnf31, Yme1l1, Anxa5,
Syncrip, Clcnkb, Mbd5, Btbd6, Proz, Slc39a10, Ip6k1, Kansl3, Trib2, Rap1gap2, Hspb8, Zeb1, Psmd10, Dpm1, Nipa2, Pds5b, Ice2, Mcpt4, Rps6ka5, Dcaf17, Hrob, Rnmt, Ddah1, Creld2, Gpatch1,
Ksr1, Rbm12, Chd9, Il18r1, Myrf, Sptssa, Fahd1, Kpna1, Dnajc16, Togaram1, Fgb, Birc2, Eefsec, Pde4b, Zbtb11, Dynll2, Suox, Vps33a, Mybpc3, Rbm7, Usp20, Gng12, Cbfa2t3, Obsl1, Tbc1d25,
Zcchc24, Dhrs7b, Taf2, Ccar1, Slc35f5, Wnt10b, Matr3, Fkbp8, Cenpe, Ifrd1, Apaf1, Hat1, C9orf72, Ankrd27, Gab2, Ccdc186, Ddx24, Ddhd2, Ugt2b35, Gpr157, Sptbn1, Gpr68, Qrich1, Skida1, Sipa1,
Vezf1, Csf2ra, Mastl, Cd93, Aldh2, Sec61bl, Cog7, Thap1, Zfp800, Syt5, Znrf1, Lrrc59, Zbtb6, Fbxo38, Taf9, Eng, Wdr6, Cyp4f13, Vtn, Zbtb25, Bcl11b, Sod1, Sf3b3, Tob1, Plod3,
Mrs2, 5031439G07Rik, Aass, Zfp703, Fam114a1, Hc, Tyw2, Ctdspl, Plekhd1, Poldip3, Pds5a, Hs6st1, Slc2a1, Ulk1, Anapc4, Upf2, Zfx, Las1l, Chd7, Furin, Zfp606, Utp4, Ogfod3, Tex261, Runx1t1,
Bcl2l13, Ntm, Cmtr1, Mup21, Nck1, Akr1d1, Plpp5, Ate1, Adprhl1, Topors, Tm6sf1, Dync1i2, Khdrbs1, Exoc2, Spast, Cdc42se2, Denr, Katnbl1, Ufd1, Phf11b, Lrrc8c, Cyfip2, Elk3, Cemip2, Ube2z,
Aldh4a1, Ap1b1, Tbc1d15, B2m, Atf7, Elmod2, Magt1, Sirt3, Ctnnb1, Cenpt, Tnik, Dock5, Cbr2, Rps6kb1, Slc38a10, Adipor1, Sema4d, Slc41a2, Myocd, Kmt2c, Brcc3, Spsb4, Plscr2, Enc1, Mknk2,
Cdk5r2, Gas7, Shld2, Noazfp, Hecw2, Tmem65, Nelfb, Stim1, Tmtc1, Inpp5b, Ikbkb, Mthfd2, Csf1r, Plekhf2, Gss, Osbpl8, Tnfaip2, Paqr9, Fam111a, Anapc11, Anks1, Ctnnal1, Dcaf13, Trim16, Hpx,
Galk2, Zfp236, Psme3, Ccna2, Tmed7, Casp12, Gcgr, Ndrg2, R3hdm2, Ank2, Sipa1l2, Kif3b, Rybp, Ctsz, Mcm8, Msl3, Phb2, Kifap3, Espn, Nudcd3, Lmbr1, Trhde, Me3, Exosc9, Pclo,
Serpinf2, Nr0b2, Dhx58, Cnr2, Cyp26b1, Vmp1, Lilrb4b, Thra, Ndufa3, Tnrc18, Acsl1, Lrp13, Pdcd7, Btd, Slc49a4, Gabrg3, Cnot8, Gpr85, Grb10, Cplx2, Phtf2, Tmem126a, Nudt16l1, Angptl4, Dusp9,
Plcxd1, Smad5, Eif5, Uqcrq, Cbx7, Ak4, Rbmx, Ift20, Ensa, Pmvk, Shank2, Dstyk, Amy1, Arf1, Lama3, Camk2n1, Oxct1, Tspan13, Arid1b, Ephx1, Hal, Snrk, Bclaf1, Flvcr2, Hars2,
Pxmp4, Mideas, Ginm1, Atad2, Rfc2, Rgs1, Ripor1, Tmem168, Lrrc42, Ttf2, Ints2, Vcf1, Pigb, Ecsit, Pag1, Psmc2, Polr2h, Stat1, Agap3, Mon1b, Cbx5, Dennd4c, Adprh, Snap25, Nell2,
Cxcl12, Adrb1, Ccdc141, Pola1, Atad1, Osbpl3, Irf1, Pkd1, Zfp11, Tet2, Cul1, Npc2, Trnt1, Prim2, Arap2, Sall2, Ccl6, Dlc1, Osbpl5, Daxx, P2rx4, Ttc33, Ca8, Sesn3, Adprm,
Cd59b, Arhgef6, Mms19, Utrn, Igfbp4, Zmat3, Kcnab2, Ndst2, Cyp4f14, Synj1, Desi1, Ccdc126, Tbc1d10c, C1s1, Rsbn1, Usp9x, Afg1l, Dgcr2, Arhgap20, Rnf7, Rab30, Coa5, Zfp280b, Inpp4b, Nek4,
Brd2, Cyp2s1, Acsm1, Zscan29, Rbbp5, Wars1, Ank, Scamp3, Tmem167b, Prps1l3, Ndufb5, Cdc50a, Zbtb8a, Aldob, Kctd5, Mob1a, Zfp217, Sh2d2a, Xpo4, Strn4, Psma1, Spart, Sec14l1, Gatd1, Syde2,
Tyk2, Aars1, Ptpn22, Btbd7, Gabpb2, Suv39h1, Slc30a4, Trp53bp1, Cpd, Ing4, Frrs1, Dus2, Vps26c, Rras, Heatr5a, Axin2, Senp5, Tm9sf2, Trim28, Asxl2, Azgp1, Nfu1, Kras, Glyr1, Topbp1,
Garin3, Bach2, Tor1b, Agpat1, Fam149b, Ttc3, Tagln2, Brwd3, Sema4g, Hectd2, Ptbp2, Pals2, Dcc, Ttyh2, Itsn1, Gtpbp4, Lyve1, Zfp26, Bbc3, Akt3, Smim3, Pi4kb, Pbk, Stx5a, Spn,
Zfp346, Sytl2, Naa15, Cox7a2, Penk, Nsun6, Mob3b, Rgs3, Anpep, Spryd4, Golga4, Pold3, Adar, Aebp2, 4833420G17Rik, Col6a6, Cx3cl1, Nsdhl, Adsl, Mfsd2a, Elk1, Cab39, Pwwp2a, Kyat1, Dll4,
E2f7, Gspt1, Dbf4, Nrip1, Nfx1, Pdpk1, Patz1, Fndc3b, Npat, Slc16a1, Yes1, Gnpat, Slc4a2, Ppip5k1, Exoc3, Chfr, Alg14, Aatk, Fzr1, Tbc1d14, Psap, Vps9d1, Hmgcs1, Ralgps2, Igf1,
Neurl4, Zfp607a, Maob, Kbtbd4, Nlgn2, Rbm6, Card19, Rin1, Ptger2, Prcc, Pgm1, Ubxn4, Tyro3, Ets1, Tollip, Atp1a2, Senp8, Ppp1r16b, Shcbp1, Gid4, Tm4sf1, Zhx3, Hsdl2, Ppp6r1, Ehhadh,
Yipf6, Erc1, Cd28, Tmem135, Lmf1, Oxsm, Mgat5, Pdcd4, Inpp5k, Lef1, Tpcn1, Serping1, Cox8a, Rc3h2, Rbks, Dnajc19, Phactr1, Snap91, Ahi1, Arhgef11, Csf1, Mitf, Serp1, Fdxacb1, Txlng,
Pygo2, G3bp1, Srgn, Dpy19l3, Gstm4, Tsc1, C1qc, Lclat1, Yars2, Des, Dido1, Gcat, Mccc1, St13, Dgkh, Eif2ak1, Ino80d, Golga5, Snupn, Neil3, Emc3, Tut7, Bik, Pigg, Pgp,
Myo1d, Insig2, Lyrm7, Fgf2, Cox4i1, Yipf2, Rela, Eva1b, Ubr4, Arhgef15, Erich1, Mrpl1, Dhx35, Gys1, Mcf2l, Sart1, Slc31a2, Acp2, Pik3c3, P2ry6, Psma7, Ccdc22, Cnksr3, Fah, Tmem128,
Comt, Trp53inp1, Pfn2, Rb1, Gpsm3, Il17ra, Fgg, Pmp22, Flot1, Chtf8, Dctn2, Cblb, Ehbp1, Nr4a3, Usb1, Cdk2, Kif26b, Stau2, Faah, Trip6, Fundc1, Isyna1, Inppl1, Pde4d, Sdf4,
Pde7a, Kif1b, H2az2, Farsa, Pced1b, Smpd1, Tle4, Tmem167, Hadha, Cstf1, Slco4a1, Arf2, Plxnc1, Itgb1, Fubp1, Itpripl2, Capn1, Slc39a3, Pxdc1, Yod1, Rft1, Spock2, Tubgcp2, Qtrt1, Tmem129,
Pdk2, Eif3d, Col6a1, Timp3, Slc25a30, Zfp64, Dusp8, Zfp516, Nln, Hmbox1, Tnrc6b, Map1a, Otub2, Rlim, Tsen34, Fez2, Fam171a1, Tcn2, Glo1, Elk4, Canx, Hdac9, Sh3bp2, Naa50, Clec12a,
Smad7, Zfp507, Gabarap, Nrde2, Jup, Stt3a, Cpt2, Crlf3, Kbtbd2, Apc, Lamc1, Dvl1, H2-M3, Gart, Mmgt2, Adam17, Hdhd5, Abraxas2, Il7r, Pgm2l1, Tmem222, Lzts3, Nae1, Btk, H2-Q7,
Tmem186, Urah, Zdhhc17, Plcg1, Pfdn2, Pan3, Eea1, Klrk1, Rida, Cldn1, Cul2, Ube3b, Lrrc32, Eif2s1, Csnk1e, Tet1, Rap2b, Pmepa1, Mtx3, Tars2, Khk, Slc37a3, Dmpk, Ppp4r1, Pgs1,
Gmcl1, Kmt5c, Nrcam, Golga7, Kcnq1, Sars1, Ttyh3, Tut4, Wwc1, Tspan7, Bbs2, B4galt5, Lpcat3, Arl6ip1, Spcs2, Ggps1, Tsnax, Pgap4, Elovl2, Rab24, Mfsd1, Ppp4r2, Smarcc2, Slc61a1, Lamp1,
Abcc1, Nt5dc1, Rfx3, Eloc, Dsel, Cdkl2, Daam1, Bcl9l, Csnk1g3, Usp7, Nup214, Bbs9, Ptgs2, Fgd4, Hrg, Esco1, Zmym6, Nbea, Vezt, Parp9, Dap3, Map2k4, Ppib, Dcxr, Bcl3,
Simc1, Asb2, Kcna2, Rbp4, Tln1, Eif4a3, Prdm11, Ado, Pros1, Mylk, Ablim1, Dop1b, Nlk, Psmc3, Fkbp9, Thop1, Trim33, Fem1a, Abhd6, Prrx1, Arpc4, Wrn, Fchsd2, Sphkap, Ro60,
Trib1, Mmgt1, Polr3a, Dnase2a, Dbi, Dhx32, Sod2, Obscn, Nup98, Alg3, Slc6a8, Acly, Mavs, Celf3, Ppm1k, Rgs16, Trpv2, Rnf181, Plk2, Slc30a7, Fbxl5, Treml2, Fkbp15, Ccnl2, Usp39,
Gpr183, Rmdn1, Elf1, Mup4, 1600014C10Rik, Usp3, Rmnd5a, Cyc1, Paics, Clybl, B3gnt2, Unc50, Pdcl3, Trim23, Cant1, Fnta, Atxn7l3, Ttll12, Ccndbp1, Rpf2, Ifih1, Erlin1, Bmpr2, Pcx, Slc25a10,
Sbds, Atf2, Pcnx1, N4bp2, Agxt, Ubap1, Gramd1b, Spata20, Inpp5d, Gpr132, Ttc8, Ppm1f, Ccdc28a, Capns1, Polh, Zcchc9, Celsr2, Fosl2, Gm49711, Sema7a, Dzip3, Pex2, Mff, Chmp4b, Prkch,
Vti1a, Llgl2, Drg1, Rps13, Mlycd, Trappc4, Tor1aip1, Rab5if, Mapk1ip1l, Plcb4, Inpp5f, Lonp2, Fbrs, Mgrn1, Hs3st3b1, Samtor, Paf1, Map7, Wipf1, Clic1, Blmh, Stat6, Stambp, Tapbp, Nab2,
Slc35b3, Ppil2, Arv1, Nr3c1, Tns2, Champ1, Dffa, Nucb1, Mgat1, Vrk2, Tmub2, Kdm7a, Ube2e3, Mapt, Eva1a, Tmem18, Ap2s1, Mob3a, Zdhhc21, Nbeal1, Atxn10, Mphosph8, Prkca, Cpb2, Cdk5rap3,
Cdk4, Inpp5e, Bcat2, Prkcsh, F7, Osbpl9, Lcp2, Atp11b, Mrps23, Igsf8, Itpripl1, Braf, Zdhhc5, Sntb2, Sfxn1, Pak1ip1, Auh, Spock1, Ube2b, Tspan12, Fam20a, Hfe, Kank3, Mapre1, Gckr,
Mcrip1, Etnk1, Plcb2, Setd5, Fam161b, Pgd, Wdr45, Ggcx, 4930523C07Rik, Mob2, Nr6a1, Sgms2, Fam53c, Cyyr1, Lims2, Siah1a, Gpm6b, Zfp101, Ccdc66, Rnf146, Pkmyt1, Ift52, Rnf121, Alg2, Igf2r,
Ccdc50, Per2, Mapk8ip3, Lif, Rbm25, Arhgap5, Mpdu1, Lifr, Cluh, Sdc3, H2ax, Emp1, Prg4, Rpap1, Hspb7, Atp5f1a, Dapk3, Cst3, Renbp, C1qbp, Ogdh, Sestd1, Nmt2, Prkd3, Mical2,
Frmd4b, Noa1, Nav1, Uspl1, Pold1, Zfc3h1, Ndst1, Vdac2, Lysmd3, Snap29, Lpl, Ldha, Ap1s3, Tnfrsf1a, Fanci, Inpp1, Slc39a9, Dicer1, Vegfb, Nr1h2, Tpcn2, Twsg1, Acads, Iqgap2, Lipa,
Myadml2, Psmd11, Pah, Zcchc17, Rab12, Slc20a2, Esrp2, Os9, Ints6, Nde1, Dhx40, Ppp2r3c, Vps8, Cit, Gadd45g, Atf6, Ube2w, Pdzk1, Vps35, Filip1, Tbc1d9, Hpf1, Znhit3, Tmem242, Lrrc10,
Arhgap15, Trim32, Tubgcp3, Csnk1g2, Acvr2b, Zw10, Pde3a, Sash3, Rb1cc1, Grb2, Zrsr1, Prelp, Sike1, Cyba, Fbxo45, Fer, Zfp950, Cep20, Lemd3, Zfp106, Aldh7a1, Eif1b, Tmem229b, Ildr2, Unc45b,
Gpat2, Tra2b, Arid3b, Plekha2, Ctif, Ppig, Gstz1, Numa1, Socs4, Sephs2, Thumpd1, Tmem184b, Imp3, Rel, Gnb5, Clk1, Abhd11, Zfp827, Slc26a1, Tmc8, Creb5, Ccr6, Flt1, Mtmr2, Prcp,
E2f8, Rab4a, Prrc2b, Adamts10, Vbp1, Secisbp2l, Diaph1, Tesc, Zc3hav1, Il10ra, Tsc22d3, Slc5a5, Chordc1, Irf2bpl, Thoc6, Klhl15, Rbpms, Zbtb20, Rhno1, Lax1, Cln3, Csnk2a2, Tlcd4, Derl2, Rttn,
Dipk2a, Nabp1, Slfn5, Ctsb, Ndufb9, Ahsg, Cd274, Ppp3r1, Spred2, Plcxd2, St8sia4, Cdc16, Mtch1, Ninj1, Fam234b, Cdyl2, Fat1, Gabbr2, Trmo, Nipal3, Gosr2, Il1rap, Atg5, Gfus, Arhgap1,
Atp9a, Atxn7l3b, Ppp1r12b, Wls, Nmt1, Sybu, Dnaja1, Sfrp2, Pitpnm2, Pip4p2, Hnrnpm, Smad4, Tcf20, Rapgef6, Serbp1, Tuba1b, Utp18, Calm3, Alcam, Cep131, Col4a2, Frmd8, Dpy19l4, Parpbp, Zbtb44,
Abcc5, Ndel1, Eps15, Acbd6, Acaa2, Eif1a, Elac2, Gcdh, Glis2, Zfp521, Nup58, Siah3, Rad21, Actn4, Cask, Tmed1, Chek1, Rdx, Aqr, Mia2, Enho, Ddr1, Prdm16, Rnf19b, Ppp1r3f,
Zfp319, Mbd2, Prepl, Naprt, Stxbp2, Tmem221, Nudt18, Ca3, Cldn4, Cyp4a10, Fads6, Robo1, Gsn, Tpd52l2, Trim36, Mup18, Il1r1, Smim8, Dennd4a, Dhx33, Pi4ka, Plagl2, Eif4e3, Socs5, Zfp260,
Tsc22d1, Herc1, Mphosph9, Prox1, Atp2c1, Tpra1, Capn15, Zfp641, Hdac4, Gpx1, E2f2, Ttc19, Itga7, Epb41l5, H2-Eb1, Urad, Arb2a, Atxn7l1, Chmp5, Ubqln2, Kank2, Tpst2, Flnc, Mafk, Tbc1d4,
Cars1, Herc3, Ccnt1, Fto, Map3k2, P2ry10b, Fntb, Acsl4, Rspry1, Xab2, Kash5, Ints11, Abcc2, Scaf1, Lsm2, Atp5f1d, Zfp248, Srp9, Rprd1b, Tprg1l, Zfp473, Gtf2e2, Arhgap35, Micos10, Atp6v0a1,
Crls1, Marchf8, Vwa8, Maml2, Mup20, Ipp, Mcc, Serpina3g, Nsun3, Asph, D2hgdh, Arhgef10, Ubiad1, Snapc2, Slc16a3, Nxpe3, Echdc1, Snrpb2, Pom121, Slc25a15, Adnp, Mgst1, Dnaja4, Tmem208, Pde4dip,
Snx1, Alkbh5, Actr1b, Esco2, Kbtbd3, Ndfip1, L3mbtl2, Smarca2, Ptprr, Sec61a1, Hdlbp, Snx17, Clock, Ndufs8, Eif3b, Gcn1, Ikbke, Enox2, Akap6, Rsbn1l, Sympk, Tlr8, Pip4k2b, Rlig1, Resf1,
Sgk3, Mtfr1, Muc2, Dnajc2, Ccl1, Nudcd1, Lrrfip1, Myo1g, Metrnl, Mup12, Itga3, Slain1, Psmb6, Axl, Dglucy, Macroh2a1, Mier1, Acad11, Gldc, Aqp8, Atp6v1c1, Nuf2, Mrpl15, Slc4a4, Habp2,
Retreg3, Vps18, Fgl2, Phlda1, Rtcb, Atp8b4, C1galt1c1, Gimap4, Snap47, Pim3, Tut1, Rassf2, Fkrp, Pum3, Tor1a, Dnaaf9, Pde12, Rarg, Zfp592, Rfxank, Fnip2, Fads2, G2e3, Cdt1, Emd,
Ndufb7, Riok3, Birc6, Pygb, Faap100, Rapgef1, Washc5, Asxl1, Errfi1, Fam219a, Emc2, Cnn3, Rcbtb1, Spg7, Cad, Lamp2, Myb, Klhl22, Hacl2, Slc25a4, Parvb, Ccdc32, Adgre5, Kif5c, Zbtb42,
Shroom3, Smpd4, Gnai2, Mgat4a, Trmt2a, Syf2, Naa25, Svip, Celf2, Slc25a37, Gga2, Depp1, Slc75a1, Aup1, Dok6, Herc4, Ssr3, Arf3, Coq8a, Pomp, Ptk2, Mllt10, Rhobtb1, Samd9l, Septin6,
Wdr75, Ap1g2, Btbd8, Sertad2, Cnbp, Gas2l3, Gaa, Calcrl, Arl2bp, Josd1, Nploc4, Slc35a3, Chmp1b, Sox5, Spin4, Irgm2, Sardh, Sec62, Fitm1, Usp44, Glg1, Ntn4, Frat2, Dag1, Bckdk,
Coasy, Txndc5, Glcci1, Cyp4v3, Lig3, Cenpl, Cib1, Ifnar1, Syk, Camsap1, Prkd2, Safb, Mbtps1, Pkp4, Bbs10, Timmdc1, Sh3glb1, Mid1ip1, Chst14, Klf13, Atmin, Sf3a2, Tirap, Gosr1, Stc1,
Tasor2, Myo9a, Prkab2, Ankrd13d, Gm56450, 2310057M21Rik, Rfx2, Zxdb, Ppm1a, Ets2, Ccnd2, Creb1, Cisd1, Mybbp1a, Cpm, Nfam1, Tomm40l, Atg13, Arfgef2, Scx, Smim22, Sar1b, Mettl16, Slc15a3, Mecp2,
Skap2, Myo1f, Pknox2, Cacna1a, Il2rb, Dgka, Luc7l2, Atp8b2, Paqr4, Timm13, Elovl3, Podnl1, Zbtb26, Micu2, Nucleolin, Sf3a3, Vps36, Ccr4, Yaf2, Zfp638, Abhd17b, Afg2a, Nnt, Midn, Traf3,
Kpna4, Kin, Pgcka1, Dusp16, Ankrd9, Agrn, Gpr158, Dyrk1a, Slc25a22, Iftap, Appl2, Rreb1, Hmox2, Rnf13, Mcat, Ifi27l2a, Becn1, Rnf122, Hdac2, Cox6b2, Zc3h13, Rapgef2, Cobll1, Ash1l, Smpd2,
Usp37, Zfand5, Hacl1, Khsrp, Clstn1, Brd3, Ngef, Tbx21, Astn2, Mab21l2, Psme4, Nif3l1, Chd8, Tifab, Sfmbt1, Frs2, Pik3cd, Hic2, Cln6, Cyp4f39, Cep41, Sh3pxd2b, Sorbs1, Eif2a, Tmem201,
Pmaip1, Otud7b, Entrep1, Efna1, Sesn1, Osbp, H1f5, Akap11, Stxbp1, Trip12, Chmp3, Pnrc2, Clasp1, Dhcr24, Rab6b, Tdrd7, Dcn, Abat, Tmem256, Def8, Pitpnb, Esyt1, Usp18, Tnfrsf8, Mrps6,
Man2b1, Bcas3, Cep170, Nucb2, Psmb1, Tbc1d22a, Map10, Hypk, Mapkap1, Arpc1b, Ankrd11, Tmem214, Fan1, Stam2, Pdxdc1, Rusc2, Selenoi, Mt2, Pgap2, Plpbp, Osbpl2, Apex2, Eif2b1, Cers2, Prpf4,
Clptm1, Smim7, Sptlc1, Fbxo8, Metrn, Ccdc181, Pgap3, Ipmk, Plin2, Cdc42, Zmynd8, Plk1, Etv6, Sdc2, Alg8, Mpp1, Uba2, Rubcn, Gtf2h1, Zranb2, Aacs, Cndp2, Klhl5, Fastkd1, Tlr4,
Gmip, Zfand6, 6430571L13Rik, Tmem98, Dnlz, Cbfb, Erbb3, Deaf1, Spns2, Paxip1, Arhgap25, Tox, Stk40, Stx12, Prc1, Ssh3, Phf20, Ppm1d, Tab2, Smarca4, Clasp2, Mars2, Itpkb, Atp2b1, Slc25a42,
Gramd2b, Ptpn4, Pskh1, Maea, Ap1s2, Scfd1, Dhx9, Abhd16a, Atp6v1h, Gnl2, Xrcc2, Ugcg, Apbb2, Hyls1, Mmab, Cyp2c29, Itpr2, Taf3, Agtr1a, Acaa1b, Lag3, Zfp397, Zfp213, Nek7, Mief1,
Sc5d, Rpp14, Uqcr10, Tango6, Kit, Ypel5, Rnf152, Tbc1d10b, Cdk16, Lrrc8d, Mbtps2, Ftcd, Alg11, Wnk1, Spopl, Gbp4, Smim13, Itgb3, Fbxo7, Xylb, Zfp74, Ambra1, Fnbp1, Cnot6l, Pdcd10,
Dctn3, Tmem178b, Nr4a1, Ilf2, Arl5b, Polr2b, Rabac1, Arpp19, Wdr18, D16Ertd472e, Ticrr, Apeh, 2700049A03Rik, Shroom1, Crtc2, Zfp574, Ephx4, Nfrkb, Msrb1, Rsad2, Cops7b, Lrp6, Gtf2f2, Gm20425, C5ar1,
Sccpdh, Rasgef1b, Tmem150a, Rnf125, Exosc1, Cct4, Abcd1, Thrsp, Hsd17b7, 2310022A10Rik, Epm2aip1, Luc7l, Dock10, Ppat, Ptdss1, Dctn1, Kdm2b, Zbtb18, Papss1, Thoc1, Mtrex, Cabin1, Oxr1, Mcam, Dennd11,
Cobl, Dync1li2, Por, Tmtc3, Pkm, Traf3ip3, Calm1, Shisa5, Smap2, Aldoa, Dennd4b, Ang, Tbc1d20, Hbegf, Grpel1, Ormdl3, Nova1, Cadm1, Kbtbd12, Kpna6, Irf2, Scnm1, Lrrc1, Irag1, Pcbd1,
Rap2a, Mycbp, Rdh16, Nlrc5, Myo1b, Polr3k, Ssr4, Atf3, Gda, Slc6a6, Mlxipl, Ascc3, Palmd, Pdzrn3, Rab3a, AU022252, Flii, Naa20, Acvrl1, Wdr11, L3hypdh, Foxj2, Bhlhe40, Ipo11, Ccm2,
Mbnl1, Ap2b1, Ubash3a, Sephs1, Hace1, Ldb2, Alas2, Jak2, D5Ertd579e, Ccser2, Zfp266, Srp19, Mat2a, Spag9, Tmcc1, Mtss1, Polr2a, Mms22l, Hycc2, Cln5, Mfn1, Prpf38b, Nagpa, Pltp, Picalm,
Pex26, Adam4, Zfyve9, Zbtb43, B3gnt7, Acbd4, Ccs, Cmtm3, Synpr, Dcaf15, Ghitm, Cln8, Lcor, Ostm1, Armh4, Pum2, Prpf38a, Fbh1, Atg7, Gbp9, Fas, Fra10ac1, Ece1, Tmem203, Aste1,
Paqr7, Zfp451, Tbc1d2b, AB124611, Adamts12, Mctp1, Acer2, Zfp40, Cd5, Slc38a3, H4c8, Rcor1, Alas1, Cops8, Srcin1, Fhip1b, Cldn2, Slc25a3, Socs1, Uba7, Chp1, Wdr70, Yeats2, Thoc3, Nlrx1,
Cc2d1b, Sall1, Il10rb, Brd8, Mthfd1l, Dmtf1, Nos2, Rogdi, Pcm1, Tbc1d32, Cd151, Myo18b, Gpatch2l, Pgm2, Adck1, Tab3, Ddt, Ostf1, Lap3, Tasp1, Pnisr, Huwe1, Phf2, Faim, Ncapd3,
Pitpnc1, Dync2h1, Dmac2l, Lig1, F2, Arhgap11a, Kif16b, Esf1, Zfp952, Bambi, Parg, Cebpa, Anks4b, Vcl, Gfm2, Mars1, Ccn3, Zpr1, F2r, Cdhr5, Pip5k1a, Iigp1, Ndufs1, Scamp1, Tra2a,
Ttn, Zfp710, Arl6ip5, Itpr3, Slc25a16, Pak2, Mcoln1, Mob3c, Hdc, Urod, Rell1, Gm3636, Pmf1, Cmas, H4c4, Shank1, Naa80, Aimp1, Socs3, Aurka, B4galt6, Ms4a6b, Plau, Best3, Pnpla8,
Vsir, Rxra, Nfib, Slc35e2, Tmub1, Piwil2, Pacsin3, Ptgir, Dcaf8, Rpl30, Afdn, Epdr1, Sf3b2, Bcl2l14, Crk, Selplg, Ibtk, Peli1, Gtpbp2, Mtmr3, Nfyc, Gskip, Myh10, Plekhm1, Tgs1,
Snx18, Gxylt1, Evl, Rnf180, Ddx55, Pbrm1, B4galt4, Hycc1, Ralgapb, Abhd8, Cul4b, Cggbp1, Ppm1m, Flt4, Atl2, Pot1b, Ppp1r7, Yju2, Hspg2, Sh3rf2, Sfmbt2, Klhl31, Smad2, Fastkd3, Zfhx4,
Tor1aip2, Cp, Slc11a2, Cd4, Ntrk3, Ptcd2, Amer1, Adamts6, Dgat1, R3hdm1, Dennd2d, Gpd2, Fndc3a, Smc2, Clpb, Runx1, Gabpa, Adora2a, Jrkl, Chchd4, Sh3tc1, Ktn1, Arpc5l, Ccdc82, Mup22,
Rnf38, St8sia3, Asb3, Pspc1, Dock9, Rnf141, Ap5z1, Rai1, Bivm, Fblim1, Patl1, S1pr4, Slc25a47, Tmem94, Tgm2, Piga, Vwa5a, Id4, Sil1, Tacc1, Retsat, Haus6, Mfap3, As3mt, Cbl,
Cited2, Pvr, Hpd, Pnpla2, Anapc2, Crebzf, Fbxo42, Rpusd1, Smarcd2, Slc6a11, S100a1, Oxsr1, Cdc123, Ak2, Fance, Trappc2b, Tmc6, Hlcs, Dock4, Lpcat1, Arel1, Hsd3b7, Wdr1, Igfals, Smyd5,
Trem2, Cdan1, Slc9a6, Cdk9, Mllt3, Pex5, Stim2, Stat2, Srcap, Adissp, Cox5a, Jcad, Zyx, Arhgef18, Aadac, Rapgef4, Htatip2, Syne1, Ctc1, Washc1, Dbt, Usp53, Rab18, Helz, Egr3,
Blm, H6pd, Arhgdia, Ubl4a, Nr2c2, Mcm3ap, Ankrd40, Ar, Agl, Tet3, Ssh2, Slc36a4, Tmem67, Prkx, Iigp1c, Snrnp27, Dnm2, Arl1, Acin1, H4c2, Ggt6, Nr2f6, Jak1, Vma21, Abl1,
Dpyd, Plcb3, Eed, Tmem234, Mtrr, Pid1, Nol9, Adamts1, Cd226, Sir2l1, Abcb7, Usf3, Lpxn, Gm64043, Arhgef3, Fmo2, Syngr3, Abhd2, Zfp773, Nova2, Abhd17c, Arhgap24, Dqx1, Zfp763, Utp6,
Top3a, Cetn2, Tmtc4, Tapbpl, Ubn1, Spint2, Plag1, Plxna2, Kif1c, Fcsk, Hmgcl, Mup5, Clec4g, Tmem165, Znfx1, Naca, Focad, Dnajb5, Prmt6, Clcn3, Ube2s, Celsr1, Bbx, Atp6v1a, Myom2,
Prr14l, Thoc7, Tbc1d8b, Ap1g1, Nfil3, Col1a1, Mafb, Lratd2, Ube2d1, Cep85, Map4, Icam2, Mief2, Arhgap23, Smu1, Usp42, Tnfrsf9, Ezh2, Tfdp1, Myh14, Tex15, Slit3, Ints10, Slc37a4, Pcgf5,
Rwdd2b, Aplp1, Skp2, Srsf11, Cse1l, Ap1ar, Snx16, Per1, Gorasp2, Klhdc3, Shisa4, Ncor1, Pgrmc2, Kctd12, Rad9a, Cdc6, Sugt1, Usp40, Pla2g15, Aldh3a2, Krit1, Ppm1h, Add1, Rnf111, Cyb5b,
Zcchc3, Nav2, Tnfaip8, Pik3r5, Flnb, Fam133b, Xpot, Exoc6, Tnrc6c, Slc35a1, Lars2, Rnf169, Babam2, Nfic, Mtmr12, Zmym2, Cps1, Vldlr, Usp6nl, Pik3ca, Tfg, Rcan2, Trp53inp2, Epas1, Terf2,
Fbxo10, Lrp12, Flna, Zfp770, Hipk3, Gstcd, Cops7a, Psmg1, Heg1, Phf3, Adh5, Me2, Zgpat, Arhgap26, Pcdhga4, Zfp322a, Zdhhc18, Reep5, Dapl1, Zhx1, Apoh, Shank3, Plpp3, Cep85l, Chkb,
Qrsl1, Nkap, Zfp395, Klf6, Tep1, Svil, Spry2, Supt6, Wdr47, Smpdl3b, Itgb8, Strada, Med24, Lrrc40, Ctsw, Rbl2, Id2, Ankrd46, Stau1, Myo10, Cmklr1, Chaf1a, Brk1, Dusp5, Cyp2d22,
Rbm24, Ppt1, C1ql3, Arfgef3, Chic2, Dst, Epb41, Mau2, Cage1, Rragc, Arpc1a, Trim8, Limch1, Cyp11a1, Kmt5b, Arid1a, Mtnap1, Cep192, Tmed4, Aldh1b1, Itfg1, Myo9b, Ube2d2a, Samsn1, Zyg11a,
Mug2, Adh1, Mmp15, Adgrl1, Ncstn, Wdfy4, Gpr180, Zfp362, Slc7a1, Enpp4, Gfpt1, Senp7, Stub1, Elfn1, Adarb1, Gsto1, Tmem71, Faap24, Sowahb, Ptger4, Scn2a, Hmgxb4, Abi1, Prkcd, Wasf2,
Capn7, Bphl, Izumo1r, Zdhhc9, Ecm1, Nedd1, Eci1, C1d, Btbd19, Rab23, Rnpep, Erbin, Cyp20a1, Sec23a, Pan2, Fbxw7, Slc7a2, Ipcef1, Itga4, Psma4, Slc39a4, Polr1e, Eno1, Usf2, Selenoh,
Anxa6, Abcd3, Atp5pb, Pon1, Rcc2, Scrn3, Mef2d, Msl1, Gcfc2, Adamtsl3, Kcnj2, Eif2ak4, Il6ra, Mvp, Ces1f, Thumpd3, Vps54, Lman1, Mpp7, Zfp628, Ube3a, Coro1a, Cpeb3, Idh3b, H1f0,
Neb, Kansl1, Ctnna1, Ccng2, Slc23a2, Rbm4, 1700123O20Rik, Jam2, 1700025G04Rik, Rnase6, Erp29, Met, Uchl5, Odc1, Dus4l, Tnfaip8l2, Pxmp2, C1galt1, Kmt2e, Zswim3, Slc17a9, Speg, Adgra2, Slc31a1, Wdr37,
Adamts3, Elp3, Ywhaq, Itga5, Aldh1a1, Hibch, Rnh1, Agpat5, Acnat2, Stk38, Elmo2, Dram2, Gpr27, Acvr1, Prune2, Usp28, Vps33b, Itih1, Ntaq1, Gm20716, Ptpn11, Tmem218, Cand2, Tgif2, Anks3,
Zfp212, Gatad2b, Gimap3, Dach1, Cd34, Wdr24, Dmgdh, Itprip, Parp3, Cptp, Mindy1, Mdm4, Rock1, Ppp4c, Sh3bgrl3, Fam241a, Dtd2, Atg101, Rfx5, Rasal3, Mtg1, Trim72, Satb1, Wdr76, Ints3,
Mocos, Zfyve21, Ankrd52, Smpdl3a, Brms1, Ssr1, Foxn2, Fhl3, Snrpb, Ndufc1, Lin9, Nsun4, Dctn4, Fyttd1, Dcun1d3, Gen1, Safb2, Bloc1s4, Nrm, Capzb, Usp22, Ghr, Fgd3, Fam107b, Clcc1,
Cdk14, Tex10, Galnt7, Wapl, Ehd2, Slamf9, Cnot11, Pcdh9, Zfp512, Mrpl10, Apool, Chmp7, Aar2, Heatr6, Ncf1, Retreg2, Col6a3, R3hcc1, P4hb, Apob, Xpc, Ddx21, Lpgat1, Rcbtb2, Cdc14b,
Crhr2, Esd, Shld1, Ezh1, Kctd1, Heatr5b, Mrps25, Pla2g6, Rcc1, Fam13b, Arrb1, Spry1, Ndnf, Usp19, Zc3h7b, Sptb, Pglyrp2, Bmp1, Ddx1, Tnfaip3, Alb, Rrad, Notch1, Foxo3, Letm1,
Dop1a, Cyb5r3, R3hcc1l, Usp14, Ppil4, Rnpepl1, Ercc2, Amfr, Smurf2, Exoc1, Qpctl, Slc22a1, Hgs, Sack1d, Bnip2, Prelid2, Lrig1, Utp15, Tram1, Vasp, Mzt2, Aff4, Tom1l1, Taf12, Slc35b1,
Sbf1, Lrp1, Crim1, Puf60, Smim12, Yju2b, Tusc2, Xpo1, Tbc1d1, Polr1a, Mapk8ip2, Gck, Phf6, Mmadhc, Zfp36l1, Ptcd3, Fbxw2, Brd1, Stmn2, C9, Mrm3, Cnot6, Rnf214, Ccl3, Wiz,
Stambpl1, Ncs1, Eif4g1, Ctsa, Erap1, Taldo1, Nfkbia, St3gal3, Bag4, Dhx34, Smlr1, Marchf7, Ralgps1, Pccb, Vma22, Tjp3, Siah1b, Lbh, Agxt2, Lsm14b, Trip11, Pdlim5, Mrpl50, Camk2a, Ttc9c,
Timm44, Nifk, Tubb4a, Itgam, Lsm8, Ect2, Ubtd1, Cd3d, Kif1a, Gpr3, Zbtb34, Stip1, Rab7, Ezr, Ist1, Rhot2, Knstrn, Sacs, Slc40a1, Dennd6a, Myadm, Slc2a2, Tram1l1, Cd44, Casc3,
Armc2, Tial1, Ext2, Pdlim2, Rbm38, Pkdcc, Il21r, Pgm3, Cep104, Cav2, Stard7, Tmem154, Zfp445, Mpv17, Nbn, Rp2, Trdn, Rasgrf2, Gpn1, Cep57, Vapa, Nlrp3, Hmbs, Sgo2a, Atad3a,
Prr12, Rarres2, Rnf20, Zfp148, Hlx, Unc5c, Ppara, Dpy19l1, Mgll, Vgll4, Setbp1, Hgd, Pcbd2, Tiam1, Prkag1, Chpt1, Lats1, Wdr35, Ankib1, Pdcd1, C1qb, Sec24d, Farsb, Mrps24, Casz1,
Malt1, Arhgap9, Get4, Cbarp, Icam4, Pde1b, Rpp25l, Mindy2, Cyb561a3, Tspan4, Ccdc90b, Nat8f1, Otub1, Lrp10, Tdo2, Pyroxd1, Trappc14, Tgds, Tk2, Sorl1, Trafd1, Slc3a1, Zbtb41, Panx1, Cd8a,
Fgd2, Add3, Foxp1, Atf1, Tlcd3a, Serinc5, C6, Nanos1, Extl3, Slc2a3, Tars3, Kat14, Snx6, Fndc5, Grhpr, Atp1b1, Endod1, Nup37, Parm1, Apof, Golga3, Amigo2, Rimklb, Ccr7, Spop,
Gjb2, Rasgrp3, Dbp, Ikzf4, Coq3, Med19, Afap1l1, Nampt, Cdc25b, Tmem68, Vamp2, Srsf10, Celf1, Rab5a, Gtf2h4, Lss, Gja1, Ppp1r3a, Lpin2, Ift122, Slc39a13, Clcn5, En2, Sptan1, Pex13,
Arl6ip6, Rfx1, Ehd1, Wdr55, Prpf3, Wdr20, Elf2, Mapk9, Ndrg1, Kcnq5, Fyco1, Mrps34, Agap2, Ccne2, Tmem156, Btg1, Thtpa, Strip2, Ms4a7, Arfip1, Abce1, Slc5a3, Abcc3, Higd1a, Tmem205
